# positive regulation of mitochondrial depolarization (GO:0051901)

Organism: Homo sapiens
Source: miEAA, GO Annotations indirect mature

microRNAs (50):
hsa-miR-1180-3p hsa-miR-1226-3p hsa-miR-1236-3p hsa-miR-124-3p hsa-miR-132-3p hsa-miR-15b-5p hsa-miR-16-5p hsa-miR-17-3p hsa-miR-183-5p hsa-miR-186-5p hsa-miR-18a-5p hsa-miR-195-5p hsa-miR-196b-5p hsa-miR-199a-3p hsa-miR-19b-1-5p hsa-miR-200b-3p hsa-miR-200c-3p hsa-miR-204-5p hsa-miR-23b-3p hsa-miR-296-3p hsa-miR-296-5p hsa-miR-29b-3p hsa-miR-30a-5p hsa-miR-30c-2-3p hsa-miR-3179
hsa-miR-3202 hsa-miR-324-3p hsa-miR-324-5p hsa-miR-335-5p hsa-miR-374b-5p hsa-miR-3978 hsa-miR-4328 hsa-miR-4476 hsa-miR-4676-5p hsa-miR-4799-5p hsa-miR-548aa hsa-miR-548ap-3p hsa-miR-548as-3p hsa-miR-548at-3p hsa-miR-548ay-3p hsa-miR-548t-3p hsa-miR-575 hsa-miR-6085 hsa-miR-6124 hsa-miR-6780a-5p hsa-miR-6813-5p hsa-miR-6873-5p hsa-miR-6876-5p hsa-miR-744-5p hsa-miR-877-5p
